# phosphatidylinositol bisphosphate binding

Organism: Mus musculus
Source: Gene Ontology annotations
Aspect: molecular function
Evidence codes: IBA biological aspect of ancestor; IDA direct assay; IEA electronic annotation; ISO sequence orthology; ISS sequence or structural similarity

Binding to phosphatidylinositol bisphosphate.

Genes annotated directly (5):
- Obscn (obscurin, cytoskeletal calmodulin and titin-interacting RhoGEF): enables, IDA PMID:28826662; IEA
- Kcnh1 (potassium voltage-gated channel, subfamily H (eag-related), member 1): enables, ISS; ISO
- Cfl1 (cofilin 1, non-muscle): enables, ISO; IEA
- Pirt (phosphoinositide-interacting regulator of transient receptor potential channels): enables, IDA PMID:18455988; IBA
- Laptm4b (lysosomal-associated protein transmembrane 4B): enables, ISS; ISO

Genes annotated directly: enables, IEA (4):
- Adap1 (ArfGAP with dual PH domains 1)
- Adap2 (ArfGAP with dual PH domains 2)
- Sh3pxd2a (SH3 and PX domains 2A)
- Sh3pxd2b (SH3 and PX domains 2B)

Genes annotated directly: enables, IBA (5):
- Clvs2 (clavesin 2)
- Ttpa (tocopherol (alpha) transfer protein)
- Ttpal (tocopherol (alpha) transfer protein-like)
- Rlbp1 (retinaldehyde binding protein 1)
- Clvs1 (clavesin 1)

Further genes annotated to more specific terms (123):
- Acap2 (ArfGAP with coiled-coil, ankyrin repeat and PH domains 2)
- Actn2 (actinin alpha 2)
- Akt1 (Akt serine/threonine kinase 1)
- Alox15 (arachidonate 15-lipoxygenase)
- Amer1 (APC membrane recruitment 1)
- Amer2 (APC membrane recruitment 2)
- Anxa2 (annexin A2)
- Anxa8 (annexin A8)
- Apba1 (amyloid beta precursor protein binding family A member 1)
- Arap3 (ArfGAP with RhoGAP domain, ankyrin repeat and PH domain 3)
- Asap1 (ArfGAP with SH3 domain, ankyrin repeat and PH domain1)
- Atp13a2 (ATPase type 13A2)
- Avil (advillin)
- Cadps (Ca2+-dependent secretion activator)
- Capg (capping actin protein, gelsolin like)
- Cgas (cyclic GMP-AMP synthase)
- Chmp3 (charged multivesicular body protein 3)
- Commd1 (COMM domain containing 1)
- Dab2 (disabled 2, mitogen-responsive phosphoprotein)
- Dapp1 (dual adaptor for phosphotyrosine and 3-phosphoinositides 1)
- Defb3 (defensin beta 3)
- Defb4 (defensin beta 4)
- Defb5 (defensin beta 5)
- Defb6 (defensin beta 6)
- Defb7 (defensin beta 7)
- Defb8 (defensin beta 8)
- Dnm1 (dynamin 1)
- Dnm2 (dynamin 2)
- Exoc1 (exocyst complex component 1)
- Exoc7 (exocyst complex component 7)
- Fcho2 (FCH domain only 2)
- Fchsd1 (FCH and double SH3 domains 1)
- Fchsd2 (FCH and double SH3 domains 2)
- Flii (flightless I actin binding protein)
- Frmpd4 (FERM and PDZ domain containing 4)
- Fzd7 (frizzled class receptor 7)
- Gab2 (growth factor receptor bound protein 2-associated protein 2)
- Gbf1 (golgi-specific brefeldin A-resistance factor 1)
- Gramd2a (GRAM domain containing 2A)
- Gsdma (gasdermin A)
- Gsdma2 (gasdermin A2)
- Gsdma3 (gasdermin A3)
- Gsdmc (gasdermin C)
- Gsdmc2 (gasdermin C2)
- Gsdmc3 (gasdermin C3)
- Gsdmc4 (gasdermin C4)
- Gsdmd (gasdermin D)
- Gsdme (gasdermin E)
- Gsn (gelsolin)
- Hcn1 (hyperpolarization activated cyclic nucleotide gated potassium channel 1)
- Hip1 (huntingtin interacting protein 1)
- Hip1r (huntingtin interacting protein 1 related)
- Irgm1 (immunity-related GTPase family M member 1)
- Jph2 (junctophilin 2)
- Kcnj1 (potassium inwardly-rectifying channel, subfamily J, member 1)
- Kcnj2 (potassium inwardly-rectifying channel, subfamily J, member 2)
- Kcnj3 (potassium inwardly-rectifying channel, subfamily J, member 3)
- Kcnq1 (potassium voltage-gated channel, subfamily Q, member 1)
- Kif16b (kinesin family member 16B)
- Krit1 (KRIT1, ankyrin repeat containing)
- Ldlrap1 (low density lipoprotein receptor adaptor protein 1)
- Mapkap1 (mitogen-activated protein kinase associated protein 1)
- Mark1 (MAP/microtubule affinity regulating kinase 1)
- Mtss2 (MTSS I-BAR domain containing 2)
- Myo1b (myosin IB)
- Myo1g (myosin IG)
- Ncf1 (neutrophil cytosolic factor 1)
- Osbpl2 (oxysterol binding protein-like 2)
- Pard3 (par-3 family cell polarity regulator)
- Pfn1 (profilin 1)
- Pfn2 (profilin 2)
- Phlda3 (pleckstrin homology like domain, family A, member 3)
- Picalm (phosphatidylinositol binding clathrin assembly protein)
- Pikfyve (phosphoinositide kinase, FYVE type zinc finger containing)
- Pla2g4e (phospholipase A2, group IVE)
- Plcb1 (phospholipase C, beta 1)
- Plcd1 (phospholipase C, delta 1)
- Plcz1 (phospholipase C, zeta 1)
- Plek (pleckstrin)
- Plek2 (pleckstrin 2)
- Plekha1 (pleckstrin homology domain containing A1)
- Plekha2 (pleckstrin homology domain containing A2)
- Plekha4 (pleckstrin homology domain containing A4)
- Plekha5 (pleckstrin homology domain containing A5)
- Rab35 (RAB35, member RAS oncogene family)
- Rag2 (recombination activating gene 2)
- Rph3a (rabphilin 3A)
- Rs1 (retinoschisis (X-linked, juvenile) 1 (human))
- Scin (scinderin)
- Sdcbp (syndecan binding protein)
- Sdcbp2 (syndecan binding protein (syntenin) 2)
- Sestd1 (SEC14 and spectrin domains 1)
- Snap91 (synaptosomal-associated protein 91)
- Snx14 (sorting nexin 14)
- Snx18 (sorting nexin 18)
- Snx20 (sorting nexin 20)
- Snx21 (sorting nexin family member 21)
- Snx3 (sorting nexin 3)
- Snx5 (sorting nexin 5)
- Sting1 (stimulator of interferon response cGAMP interactor 1)
- Svil (supervillin)
- Syt1 (synaptotagmin I)
- Syt10 (synaptotagmin X)
- Syt3 (synaptotagmin III)
- Syt5 (synaptotagmin V)
- Syt7 (synaptotagmin VII)
- Syt9 (synaptotagmin IX)
- Sytl2 (synaptotagmin-like 2)
- Tirap (toll-interleukin 1 receptor (TIR) domain-containing adaptor protein)
- Tpcn1 (two pore channel 1)
- Tpcn2 (two pore segment channel 2)
- Trpm3 (transient receptor potential cation channel, subfamily M, member 3)
- Tulp1 (TUB like protein 1)
- Twf1 (twinfilin actin binding protein 1)
- Twf2 (twinfilin actin binding protein 2)
- Vil1 (villin 1)
- Vill (villin-like)
- Washc2 (WASH complex subunit 2)
- Wdr45 (WD repeat domain 45)
- Wdr45b (WD repeat domain 45B)
- Wipi1 (WD repeat domain, phosphoinositide interacting 1)
- Wipi2 (WD repeat domain, phosphoinositide interacting 2)
- Zfyve1 (zinc finger, FYVE domain containing 1)

Identifier: GO:1902936
Parent terms: is a anion binding
Child terms with annotated genes: phosphatidylinositol-4,5-bisphosphate binding (99); phosphatidylinositol-3,4-bisphosphate binding (30); phosphatidylinositol-3,5-bisphosphate binding (32)
